Organism: Homo sapiens
Source: Enrichr library PFOCR Pathways 2023
Set type: genes read from a pathway figure of a published paper
Resource: https://pfocr.wikipathways.org/

Genes (10):
BMP2 CDH1 CLDN4 GRHL2 RAC1 SHH SMAD1 SMAD2 SMAD3 SMAD5

Gene list: PMC5325323 F3
Study: PMC5325323
